EGFR (epidermal growth factor receptor)
Homo sapiens, KEA3, STRING.bind library

Content: physical partners from STRING

Interacting proteins (355):
SOS1, CLTA, CLTCL1, INSR, EPN3, GRAPL, TUBA1A, EGF, HSPA5, GRAP2, SPRY1, PACSIN3, LRIG2, ERBB3, RHOU, NRG4, PIK3C2B, PIK3CB, FGF1, AMPH, H4C14, H4C9, ANKRD13A, MATK, EPN2,
SHC1, ERBIN, RHOB, PTPN18, CTNNA1, PLCG2, H4C8, PTPN11, RAB5A, ZFAND4, IGF1R, ANO1, TRIP10, PTPRQ, PDGFRA, LAPTM4B, DCN, TEC, PDGFRB, REPS2, EPS15L1, OCRL, BAG3, ITSN2, UBB,
STAT3, DEGS1, NECAP2, CHKA, DDX41, RNASEL, HSPA1L, L1CAM, BECN1, TOM1L1, GAPVD1, USH2A, YWHAZ, HSP90AA1, LRRK2, STAM, GNAI1, RPS27A, RANBP6, AP2M1, STAT4, FASN, SYNJ1, CEMIP, RABGEF1,
NRG2, ITSN1, SOX4, ITGB3, SH3GL3, PACSIN1, HRAS, TACSTD2, CD44, MEMO1, SRMS, PTPRD, SLC25A3, UBASH3B, SDC4, UBA52, CD9, CNTN6, MMP9, ARPC2, EREG, JAK1, H4C15, MUC1, CAV2,
STAM2, NEDD4, FGFR3, RUBCN, PRKN, AGR2, LRRC1, EPS8, ELAVL1, CHL1, RAB21, FLT1, SH3KBP1, NRP1, SPRY3, RAB5B, TXK, SH3GLB1, AP2S1, PIK3CA, ARPC1A, H4C1, JAK2, TFF1, FERMT2,
LRRC7, ZP3, SNX9, JAK3, CAV3, CD24, GNAI3, SORT1, REPS1, H4C2, CAMP, A1BG-AS1, CLTB, YES1, PTPN12, ARF4, AAK1, KISS1R, RET, ACKR3, INSRR, DNM1, KDR, GRAP, SACK1B,
NOTCH3, AKT2, FCHO1, HSPA8, NFASC, SH3BGRL3, FYN, CBLB, FCHO2, PIK3R1, SHC2, NELL1, USP8, ALK, NECAP1, PTEN, LAMC2, LNX1, ARPC5, BAIAP2, PELP1, CDC42, PGRMC1, HIP1R, SDC3,
STX6, EPS15, NUCLEOLIN, TSPAN8, IQGAP1, STAP2, GAB1, ARHGEF7, SHC3, CTNND1, LRIG1, NEDD4L, CLTC, CNTN5, SHC4, KRT17, HACE1, SDCBP, AREG, STAT6, H4C3, GAPDH, PDGFB, FRK, ERBB2,
H4C4, RICTOR, TYK2, SOS2, IQSEC1, ABCB1, H4C16, SRC, SLC7A5, PPP2R3A, ARPC4, GPNMB, TNK2, TGFA, ANXA1, SGIP1, AP2A1, DIAPH1, RAB5C, LYN, DNM2, CDC37, KRAS, HGS, TFF3,
CAV1, GRB2, NRG3, NSD3, ROS1, LRRK1, PTPN1, BTC, SH3GL2, H4C5, EFEMP1, LGALS3, HSPA9, FLT4, ANKRD27, HNRNPH1, ANXA6, SLC5A1, CTTN, STAT2, FHL2, NHERF1, H4C13, TLR3, WASL,
PLCG1, PTPN2, CDC25A, YWHAQ, CNTN3, PTPRF, HSPA2, BIN1, STAT5A, TFF2, PRKCA, FGFR1, H4C12, CTNNB1, RGS16, HSPB1, SGPL1, PIK3C2A, H4C11, STAT5B, ACTR2, ITGB4, NCOA2, SH3GL1, TRPV1,
ANXA2, UBC, FGF13, RIPK4, HBEGF, CNTN4, CBL, SNX1, ATP2A2, VAV2, PTK6, EGLN1, ZPR1, HIP1, DNM3, GGA2, SLC3A2, MT-CO2, LRIG3, CNTN1, APBB1IP, DNAJA2, PHLDA1, ERBB4, FNBP1,
TUBA4A, VCAN, IGFBP3, AP2B1, SPINK1, SNX18, PDGFA, NCKIPSD, SLC7A11, MST1R, FGF2, RHOA, RAPH1, CBLC, ESR1, FGFR2, ARPC1B, ERRFI1, H4C6, TLR4, FNBP1L, NEU3, GAK, TPST1, RHOC,
FGFR4, ARMC8, CDH1, SCRIB, TRAP1, DHX9, PIDD1, ARPC3, AGO2, DNAJC6, HSP90AB1, AP2A2, SYNJ2, NRG1, NRCAM, EZR, MET, EPN1, SLC9A1, PACSIN2, HCK, ACTR3, CNTN2, SH3GLB2, AKTIP,
DDX53, SPRY2, SFN, SPRY4, PTPRG
